Organism: Homo sapiens
Source: Enrichr library Achilles fitness
Set type: genes whose shRNA knockdown changes the fitness of a cancer cell line more than in other lines
Resource: http://www.broadinstitute.org/achilles

Fitness increased (313):
A2ML1, ABCD2, ACHE, ACR, ADAM29, ADCY2, ADGRE1, ADH6, ADI1, ADPGK, ADPRM, AFF4, AGPAT5, AK2, AKNA, ALDH1B1, ALX4, AMD1, ANTXR1, AOX1, AREL1, ARID1B, ARSF, ATP5F1C, ATP5F1EP2,
ATXN10, AUP1, AXL, BHMT2, BLOC1S5-TXNDC5, BMPR1A, BORCS8-MEF2B, C8A, CAPZB, CBFA2T3, CCL19, CCL21, CCNL1, CD36, CDC37, CDH3, CDK19, CDK9, CETN3, CIB3, CLDN18, CLEC3B, CLNK, CLNS1A, CNBP,
CNTFR, CPA4, CPN1, CRLF3, CRMP1, CSTB, CTR9, CXCR6, CYP26A1, CYP51A1, DBH, DCTN4, DDX27, DDX4, DDX41, DDX5, DECR1, DERA, DGKG, DGKH, DHX37, DYRK1B, EGFL6, EGFR, EIF3E,
EIF4A1, ELAC1, EMC1, ENTPD3, EPCAM, EPM2A, ERCC6L, ERI1, FBXO17, FBXW2, FDPS, FIP1L1, FOXO3, FOXO3B, FUS, GALNT13, GFUS, GNA14, GNAI2, GOLGA4, GPR27, GRIN3A, H4C16, HCCS, HDAC1,
HMMR, HPR, HS6ST3, HSDL2, HSP90B1, HSPA9, IFNA21, IFT54, IKZF5, IL16, IL2RB, INHBA, INSM2, IVNS1ABP, JUNB, KAT7, KCNE1, KDM4A, KIF16B, KIF20A, KLK15, KLRC4-KLRK1, KLRK1, KMT2C, KRR1,
KRT17, KRT24, KRT79, LEO1, LIMK2, LMO7, LONP1, LSM3, LYRM2, MAP3K11, MAP3K13, MAP3K21, MAPK9, MASTL, MBD6, MBL2, MDM4, MEF2B, METTL2A, METTL2B, MFN1, MIF, MITF, MKRN3, MPL,
MRPL37, MRPL38, MSH2, MUCL3, NAA20, NAV3, NCLN, NDUFA8, NDUFAB1, NDUFB7, NGF, NLRP3, NOP16, NUDT10, NUDT11, NUP54, OGDH, OR1B1, P2RX4, PABPN1, PAF1, PAN2, PAN3, PARP6, PCCA,
PCDHA2, PCDHA4, PCDHA6, PDCD1, PDCD4, PDE7B, PDIK1L, PGAM1, PIGK, PIK3R1, PKM, PLA2R1, PLK4, PLPPR1, PLSCR1, PLSCR2, PLSCR4, PNP, POLDIP3, POLR2I, POLR2K, PON2, POU2AF1, POU5F1, POU5F1B,
PPP1R12A, PPP2R2A, PPP2R2D, PPT1, PRDM7, PRDX3, PRG3, PRKDC, PRKG1, PTDSS2, PTEN, PTENP1, PTGFR, PTPRC, PTPRF, QARS, QSOX1, R3HDM2, RAB23, RAB28, RAB34, RAB35, RBM5, RGS17, RGSL1,
RHD, RHPN1, RIN2, RORA, RPL6, RPP21, RPS10, RPS10-NUDT3, RPS4X, RRAGA, RUVBL1, SARS1, SCN1A, SCN1B, SERHL2, SFXN2, SHOX, SLAMF1, SLC18B1, SLC22A9, SLC25A18, SLC25A20, SLC25A4, SLC34A2, SLC35H1,
SLC4A7, SLC7A1, SLCO2A1, SNAPC1, SNTB1, SNX15, SP4, SPINK2, SRBD1, SRGAP3, SRSF4, SSX2B, SSX3, SSX4, SSX4B, SSX5, SSX6P, SSX7, STK35, STYX, SUPT6H, SYCP2L, SYT4, TAF1B, TAS1R2,
TAS2R38, TAS2R42, TAS2R5, TBL3, TCEA1, TFB1M, TFRC, TIAM1, TMC7, TMEM14A, TMPRSS11D, TPST2, TRAF1, TRIM39-RPP21, TUFT1, TXNDC5, TXNRD1, UBE2D2, UBE2M, UBE2MP1, UBXN8, UGT2B4, USO1, USP17L4, VPS28,
VSX2, WEE1, YME1L1, ZBTB17, ZFP64, ZNF449, ZNF529, ZNF658, ZNF658B, ZNF676, ZNF707, ZNF728, ZNF766

Fitness decreased (288):
AASDHPPT, ADGRD2, ADORA1, ADRM1, AEBP1, ALDH3B2, ALG13, ALX3, ARF4, ARHGAP24, ARHGEF4, ARNT, ASGR1, ASNS, ASRGL1, ATCAY, ATP11A, ATP2B1, AZIN1, B3GNT4, BARHL1, BCL2L2, BCOR, BIRC5, BTAF1,
CABP4, CACNA2D2, CALB1, CALML3, CAP1, CARD9, CARS1, CASP8AP2, CBLL2, CBR3, CCKBR, CCT5, CD84, CD99, CHAF1A, CHD5, CHRM4, CKAP5, COPE, COPS5, CRYAA, CSGALNACT1, CTDSP1, CUL3, CYP2R1,
CYSLTR1, DDX46, DHPS, DHX9, DIO2, DLG5, DMRT3, DOCK5, ECH1, EHMT1, EID2, EIF2B3, EIF5A, ELP4, ENPP5, ENTPD2, EP300, EZH2, FAM120A, FGF22, FLG2, FOXA1, FOXH1, FOXK1, FUBP1,
FURIN, G3BP1, GAK, GFOD1, GIMAP1-GIMAP5, GIMAP5, GJA3, GPAT4, GPR143, GPR19, GPR75, GPR83, GPX4, GTF3C1, GTPBP3, GUK1, H1-7, H2AC16, HAUS1, HDAC8, HLA-DMB, HMOX2, HNF1B, HNF4G, HNRNPA1L2,
HNRNPA3, HNRNPA3P1, HOXB6, HOXB8, HOXC13, HRK, HUWE1, IARS2, IFNA1, IFNA6, IGF1R, IGLL1, IL25, INMT, INS-IGF2, INSRR, INTS3, IQGAP2, IRS2, ITGAV, KATNB1, KCNB2, KHSRP, KIF13B, KIF17,
KIFC1, LIG3, LOC390705, LOC647208, LPGAT1, LRP12, LRRK2, LUC7L2, MAB21L2, MAP2K3, MAP2K6, MAP3K8, MAPKBP1, MATR3, MBNL1, MCM2, MEST, MLC1, MORC1, MOS, MS4A7, MT1F, MTMR14, MYBL1, NCBP2,
NDUFB3, NELFE, NPTX2, NR1H3, NR2F6, NSD2, NSMCE1, NUP93, NUTF2, OGFOD2, OR2H1, OTX2, P2RY11, P3H1, PCDHGA10, PCLO, PDAP1, PDS5B, PEDS1, PEX11B, PGLS, PHKB, PIK3CA, PKN3, PLS3,
PLSCR3, PMM1, POLA2, POLR2C, PPAN-P2RY11, PPP1CB, PPP1R3F, PPP2R3B, PRDM4, PRMT6, PRSS12, PSMB5, PSMC1, PSMC5, PSMD12, PSMD7, PTPN7, PURA, QTRT2, RAB33A, RAB6B, RARS1, RASA2, RASL10A, RB1CC1,
RBM47, RBMX, RGS16, RGS19, RHOV, RIT1, RNASEH2A, RNASET2, RNF138, RNF217, RNF40, RNPS1, RPS6KB1, RPS6KL1, SDS, SEC13, SEC62, SET, SF3B4, SFSWAP, SGCB, SHLD2, SHLD2P1, SHLD2P3, SKI,
SKIL, SLC10A3, SLC25A22, SLC33A1, SLC34A1, SLC39A13, SLC5A9, SLIT2, SMARCA4, SMC1A, SPDEF, SPSB1, SQOR, SREBF2, SRSF3, ST8SIA6, STAT5B, STRN4, SYT10, TACC3, TBP, TBX3, TBX5, TCF19, TDRD9,
TEAD2, TFAP4, TFCP2L1, THRB, TIRAP, TMEM234, TMEM256-PLSCR3, TNFRSF17, TNK2, TNS3, TOM1, TPO, TRIM26, TRIM63, TRIP12, TRIP4, TRUB2, TSLP, TUBG1, TUBGCP3, U2AF1L4, UBC, UBE2L3, UBL4B, UBR5,
UGP2, UGT1A1, UHRF2, VN1R1, VTA1, WARS1, ZKSCAN4, ZMIZ1, ZNF257, ZNF462, ZNF500, ZNF556, ZNF729

Gene set: VCAP-prostate
